Organism: Homo sapiens
Source: miEAA, miRWalk GO mature

microRNAs (41):
- hsa-miR-1-3p
- hsa-miR-100-5p
- hsa-miR-101-3p
- hsa-miR-103a-3p
- hsa-miR-1226-3p
- hsa-miR-124-3p
- hsa-miR-125b-5p
- hsa-miR-130b-5p
- hsa-miR-155-5p
- hsa-miR-15b-5p
- hsa-miR-16-5p
- hsa-miR-18a-5p
- hsa-miR-193b-3p
- hsa-miR-196a-5p
- hsa-miR-200a-3p
- hsa-miR-21-5p
- hsa-miR-214-3p
- hsa-miR-216a-5p
- hsa-miR-217-5p
- hsa-miR-221-3p
- hsa-miR-222-3p
- hsa-miR-25-3p
- hsa-miR-26a-5p
- hsa-miR-26b-5p
- hsa-miR-296-3p
- hsa-miR-30a-5p
- hsa-miR-32-5p
- hsa-miR-320a-3p
- hsa-miR-320b
- hsa-miR-331-3p
- hsa-miR-34a-5p
- hsa-miR-425-3p
- hsa-miR-532-3p
- hsa-miR-542-5p
- hsa-miR-559
- hsa-miR-661
- hsa-miR-744-5p
- hsa-miR-760
- hsa-miR-92a-3p
- hsa-miR-93-3p
- hsa-miR-98-5p

microRNA set: GO0034333 adherens junction assembly
